Organism: Homo sapiens
Source: Enrichr library BioPlex 2017
Set type: proteins that physically interact with the named protein or belong to its complex
Resource: http://bioplex.hms.harvard.edu/

Genes (17):
- ASB7 (ankyrin repeat and SOCS box containing 7)
- CDH5 (cadherin 5)
- EVA1C (eva-1 homolog C)
- GPN3 (GPN-loop GTPase 3)
- MAF1 (MAF1 negative regulator of RNA polymerase III)
- PIH1D1 (PIH1 domain containing 1)
- POLR1C (RNA polymerase I and III subunit C)
- POLR2E (RNA polymerase II, I and III subunit E)
- POLR3D (RNA polymerase III subunit D)
- POLR3E (RNA polymerase III subunit E)
- POLR3GL (RNA polymerase III subunit GL)
- PPP1CA (protein phosphatase 1 catalytic subunit alpha)
- PPP1CC (protein phosphatase 1 catalytic subunit gamma)
- RUVBL1 (RuvB like AAA ATPase 1)
- RUVBL2 (RuvB like AAA ATPase 2)
- SKAP1 (src kinase associated phosphoprotein 1)
- UXT (ubiquitously expressed prefoldin like chaperone)

Gene list: POLR3A
